Organism: Homo sapiens
Source: miEAA, miRPathDB WikiPathways mature

microRNAs (3):
hsa-miR-3922-3p, hsa-miR-491-3p, hsa-miR-5009-3p

microRNA set: Globo Sphingolipid Metabolism
